Organism: Homo sapiens
Source: Enrichr library ProteomicsDB 2020
Set type: proteins with high abundance in a cell line or tissue by mass spectrometry
Resource: https://www.proteomicsdb.org/

Genes (154):
ACADM ADAT1 AFF1 AGPAT3 AHDC1 ANXA6 ANXA7 APEH ARHGAP39 ARPC1B ATP2A2 ATP5F1E ATP6V0C ATP6V1B2 ATP6V1E1 B2M BAG2 BARD1 BCOR C18orf32 C4BPA CASZ1 CBFA2T2 CD274 CD40
CD74 CDC42SE2 CEPT1 CHMP2A CSPP1 DAZAP1 DCPS DCTD DENR DLD DPM3 ECH1 EPC1 EVI5 EVL FAAP100 FAM117B FBXO11 FCER1G FRMPD3 GBP1 GBP5 GDE1 GGT1 GTF2IRD1
HACD2 HAUS7 HDHD2 HLA-DMA HLA-DMB HLA-DPB1 HLA-DRA HLA-DRB3 HLA-G HVCN1 IAH1 ICAM1 ICAM3 IFI30 IGHV1-2 IGKC ISCU IST1 ITGB8 KDM6A LAP3 LAPTM5 LARP6 LATS1 LCP1
LMTK2 LPXN LSM4 LYPLA1 LYST MANSC1 MBP MT-ATP8 MTFMT MX1 NAPA NCF2 NDEL1 NDUFA3 OAS3 PGLS PHF12 PHF21A PHF5A PLXNA2 PML POLI PPP2R5D PRKACG PRKAR1A
PSMA6 PSME2 RAB11A REST RGL2 RNF185 RP9 RPL36A RPL36AL SAP18 SAP30 SCARB1 SCFD1 SDHD SEC13 SECISBP2L SELENOK SENP6 SEPTIN9 SERPINB9 SFT2D2 SH3KBP1 SIDT2 SIK2 SLC33A1
SNX14 SPP2 SREBF2 SRSF10 STARD13 STAT1 SUB1 SUPT4H1 TBC1D10A TBX3 THEMIS2 TIPRL TMEM245 TNRC18 TNRC6C TOMM40L TPCN1 TRAFD1 TRERF1 TTC21B UBE2E3 UBE2F USP40 UTP23 VAPA
WARS1 WDFY1 ZBTB2 ZNF483

Gene set: Lymphoblastoid BTO:0000773 X126.126 HM73.GM12878
